Organism: Homo sapiens
Source: Harmonizome dataset Pathway Commons Protein-Protein Interactions
Set type: interacting protein
Association: protein-protein associations from low-throughput or high-throughput protein-protein interaction data
Measurement: association by data aggregation

Genes (32):
ABCD3 ACSL3 AFG3L2 AKAP8 ARAF ATP1A1 CDIPT CDKN2A CTSB EEF2 HSP90AA1 HSP90AB1 LBR LPCAT1 MCM7 NOP58 NUP188 PFKP RAF1 RBBP4 RCN1 SFXN2 SSR4 SUGP2 TECR
TRABD UBL4A WDR6 YME1L1 YTHDF2 ZNF146 ZNF281

Gene set: HIPK4
homeodomain interacting protein kinase 4.  (NCBI Entrez Gene Database, 147746)
Link: http://www.ncbi.nlm.nih.gov/gene/147746
